Organism: Xenopus tropicalis
Source: Alliance of Genome Resources disease annotations
Evidence codes: IEA electronic annotation

Associated genes (5):
- eif2b1 (eukaryotic translation initiation factor 2B subunit alpha): implicated via orthology, IEA based on GCN3 (Sce)
- eif2b2 (eukaryotic translation initiation factor 2B subunit beta): implicated via orthology, IEA based on EIF2B2 (Hsa), GCD7 (Sce)
- eif2b5 (eukaryotic translation initiation factor 2B subunit epsilon): implicated via orthology, IEA based on EIF2B5 (Hsa), Eif2b5 (Mmu), GCD6 (Sce), eif2b5 (Dre)
- eif2b4 (eukaryotic translation initiation factor 2B subunit delta): implicated via orthology, IEA based on Eif2b4 (Mmu), GCD2 (Sce)
- eif2b3 (eukaryotic translation initiation factor 2B subunit gamma): implicated via orthology, IEA based on eif2b3 (Dre)

Disease: leukoencephalopathy with vanishing white matter
A leukodystrophy characterized by variable neurologic features resulting from deficiency in astrocyte maturation, including progressive cerebellar ataxia, spasticity, and cognitive impairment associated with white matter lesions on brain imaging with onset from early infancy to adulthood.
Identifier: DOID:0060868
Synonyms: CACH; CACH/VWM; childhood ataxia with central nervous system hypomyelination; childhood ataxia with central nervous system hypomyelinization; VANISHING WHITE MATTER DISEASE; vanishing white matter leukodystrophy
Parent terms: is a autosomal recessive disease; is a leukodystrophy; is a ovarian disease; is a Leukoencephalopathies
Child terms with annotated genes: leukoencephalopathy with vanishing white matter 5 (1); leukoencephalopathy with vanishing white matter 4 (1); leukoencephalopathy with vanishing white matter 3 (1); leukoencephalopathy with vanishing white matter 2 (1); leukoencephalopathy with vanishing white matter 1 (1)
